Organism: Aspergillus nidulans FGSC A4
Source: Gene Ontology annotations
Aspect: biological process
Evidence codes: IBA biological aspect of ancestor; IEA electronic annotation; IGI genetic interaction; IMP mutant phenotype

Genes annotated directly (9):
- ANIA_08710 (putative chitin biosynthesis protein (Chs5)): involved in, IEA
- ANIA_00471 (protein vcxA): involved in, IBA; IEA
- ANIA_08830 (protein halA): acts upstream of or within, IGI with AspGD:ASPL0000035285, AspGD:ASPL0000059437, AspGD:ASPL0000076977 PMID:20438880
- ANIA_05529 (serine/threonine protein kinase CBK1): acts upstream of or within, IMP PMID:18832040
- ANIA_03122 (ChAPs family protein): involved in, IEA
- ANIA_07571 (Mechanosensitive ion channel family): involved in, IBA; IEA
- pmcB (calcium-transporting ATPase pmcB): involved in, IBA | acts upstream of or within, IGI with AspGD:ASPL0000059437 PMID:20438880; IMP PMID:20438880
- pmcA (calcium-transporting ATPase pmcA): involved in, IBA | acts upstream of or within, IGI with AspGD:ASPL0000076977 PMID:20438880; IMP PMID:20438880
- ace1 (protein sltA): acts upstream of or within, IGI with AspGD:ASPL0000059437, AspGD:ASPL0000076133, AspGD:ASPL0000076977 PMID:20438880

Genes annotated directly: involved in, IBA (17):
ANIA_01628, ANIA_02827, ANIA_04266, ANIA_05088, ANIA_05743, ANIA_05821, ANIA_06053, ANIA_06642, ANIA_06986, ANIA_07173, ANIA_07510, ANIA_08197, ANIA_08864, ANIA_10367, ANIA_10982, pmcC, pmr1

Further genes annotated to more specific terms (4):
- ANIA_04814 (TMEM165/GDT1 family protein)
- ANIA_02056 (CCDC47 family protein)
- ANIA_01973 (v-SNARE protein VTI1)
- ANIA_10250 (uncharacterized protein)

GO term: intracellular calcium ion homeostasis
A homeostatic process involved in the maintenance of a steady state level of calcium ions within a cell.
Identifier: GO:0006874
Synonyms: cellular calcium ion homeostasis
Parent terms: is a intracellular monoatomic cation homeostasis; is a calcium ion homeostasis
Child terms with annotated genes: vacuolar calcium ion homeostasis (1); Golgi calcium ion homeostasis (1); endoplasmic reticulum calcium ion homeostasis (1); mitochondrial calcium ion homeostasis (1)
